# Decreased glomerular filtration rate

Organism: Homo sapiens
Source: Human Phenotype Ontology gene annotations

An abnormal reduction in the volume of fluid filtered out of plasma through glomerular capillary walls into Bowman's capsules per unit of time.

Genes with this phenotype in their diseases (32):
- ADA2 (adenosine deaminase 2): Sneddon syndrome (ORPHA:820, frequent)
- AGXT (alanine--glyoxylate aminotransferase): Primary hyperoxaluria type 1 (ORPHA:93598, frequent)
- ALG5 (ALG5 dolichyl-phosphate beta-glucosyltransferase): Autosomal dominant polycystic kidney disease (ORPHA:730, very frequent)
- ALG9 (ALG9 alpha-1,2-mannosyltransferase): Autosomal dominant polycystic kidney disease (ORPHA:730, very frequent)
- APOA4 (apolipoprotein A4): autosomal dominant tubulointerstitial kidney disease 6 (OMIM:621106, 8/8)
- BICC1 (BicC family RNA binding protein 1): Autosomal dominant polycystic kidney disease (ORPHA:730, very frequent)
- BSND (barttin CLCNK type accessory subunit beta): Bartter disease type 4A (OMIM:602522)
- CASR (calcium sensing receptor): autosomal dominant hypocalcemia 1 (OMIM:601198, 2/20)
- CLCNKA (chloride voltage-gated channel Ka): Bartter disease type 4B (OMIM:613090)
- CLCNKB (chloride voltage-gated channel Kb): Bartter disease type 4B (OMIM:613090)
- COL4A1 (collagen type IV alpha 1 chain): HANAC syndrome (ORPHA:73229, occasional)
- CYB561 (cytochrome b561): orthostatic hypotension 2 (OMIM:618182, 2/2)
- DNAJB11 (DnaJ heat shock protein family (Hsp40) member B11): polycystic kidney disease 6 with or without polycystic liver disease (OMIM:618061); Autosomal dominant polycystic kidney disease (ORPHA:730, very frequent)
- G6PC1 (glucose-6-phosphatase catalytic subunit 1): glycogen storage disease due to glucose-6-phosphatase deficiency type IA (OMIM:232200)
- GANAB (glucosidase II alpha subunit): Autosomal dominant polycystic kidney disease (ORPHA:730, very frequent)
- HGD (homogentisate 1,2-dioxygenase): alkaptonuria (OMIM:203500, 1/58)
- IFT140 (intraflagellar transport 140): Autosomal dominant polycystic kidney disease (ORPHA:730, very frequent)
- ITGA3 (integrin subunit alpha 3): epidermolysis bullosa, junctional 7, with interstitial lung disease and nephrotic syndrome (OMIM:614748)
- MUC1 (mucin 1, cell surface associated): tubulointerstitial kidney disease, autosomal dominant, 2 (OMIM:174000)
- NEK8 (NIMA related kinase 8): Autosomal dominant polycystic kidney disease (ORPHA:730, very frequent)
- PAX2 (paired box 2): Renal hypoplasia, bilateral (ORPHA:97362, frequent)
- PBX1 (PBX homeobox 1): Renal hypoplasia, bilateral (ORPHA:97362, frequent)
- PKD1 (polycystin 1, transient receptor potential channel interacting): Autosomal dominant polycystic kidney disease (ORPHA:730, very frequent)
- PKD2 (polycystin 2, transient receptor potential cation channel): Autosomal dominant polycystic kidney disease (ORPHA:730, very frequent)
- PUS3 (pseudouridine synthase 3): Severe growth deficiency-strabismus-extensive dermal melanocytosis-intellectual disability syndrome (ORPHA:488627, frequent)
- SEC61A1 (SEC61 translocon subunit alpha 1): hyperuricemic nephropathy, familial juvenile type 4 (OMIM:617056, 2/2)
- SLC22A12 (solute carrier family 22 member 12): Hereditary renal hypouricemia (ORPHA:94088, occasional)
- SLC2A9 (solute carrier family 2 member 9): Hereditary renal hypouricemia (ORPHA:94088, occasional)
- SLC34A1 (solute carrier family 34 member 1): Fanconi renotubular syndrome 2 (OMIM:613388, 2/2)
- SLC37A4 (solute carrier family 37 member 4): glycogen storage disease Ib (OMIM:232220); glycogen storage disease Ib (OMIM:232240)
- SLC7A7 (solute carrier family 7 member 7): Lysinuric protein intolerance (ORPHA:470, frequent)
- UMOD (uromodulin): familial juvenile hyperuricemic nephropathy type 1 (OMIM:162000, 28/32)

Identifier: HP:0012213
Synonyms: Decreased GFR; Impaired renal creatinine clearance; Reduced creatinine clearance
Parent terms: is a Abnormal glomerular filtration rate
